# negative regulation of gene expression, epigenetic

Organism: Candidozyma auris
Source: Gene Ontology annotations
Aspect: biological process
Evidence codes: IEA electronic annotation

An epigenetic process that silences gene expression at specific genomic regions through chromatin remodeling either by modifying higher order chromatin fiber structure, nucleosomal histones, or the cytosine DNA methylation.

Genes annotated directly (1):
- B9J08_004306: acts upstream of or within, IEA

Further genes annotated to more specific terms (21):
- B9J08_000752
- B9J08_001173
- B9J08_001346
- B9J08_001349
- B9J08_001693
- B9J08_002059
- B9J08_002072
- B9J08_002224
- B9J08_002917
- B9J08_003368
- B9J08_003426
- B9J08_003645
- B9J08_003876
- B9J08_004234
- B9J08_004585
- B9J08_004747
- B9J08_005059
- B9J08_005368
- HSP90 (Hsp90 family chaperone HSP82)
- RPB2
- RTT109 (H3 histone acetyltransferase RTT109)

Identifier: GO:0045814
Synonyms: down regulation of gene expression, epigenetic; down-regulation of gene expression, epigenetic; downregulation of gene expression, epigenetic
Parent terms: is a negative regulation of gene expression; is a epigenetic regulation of gene expression
Child terms with annotated genes: heterochromatin formation (21)
